Disease: autoimmune disease of blood
Species: Caenorhabditis elegans
Database: Alliance of Genome Resources disease annotations
Description: An autoimmune disease that is the abnormal functioning of the immune system that causes your immune system to produce antibodies or T cells against cells and/or tissues in the blood.
Identifier: DOID:0060050
Parent terms: is a autoimmune disease
Child terms with annotated genes: granulomatosis with polyangiitis (7); primary thrombocytopenia (2)
Evidence codes: IEA electronic annotation

Associated genes (1):
- C38H2.2 (Glycoprotein-N-acetylgalactosamine 3-beta-galactosyltransferase 1): implicated via orthology, IEA based on C1GalTA (Dme)

Further genes annotated to more specific terms (9):
- pat-3 (Integrin beta pat-3)
- ptpn-22 (Protein-tyrosine-phosphatase)
- scav-1 (SCAVenger receptor (CD36 family) related)
- scav-2 (SCAVenger receptor (CD36 family) related)
- scav-3 (Sensory neuron membrane protein 2)
- scav-4 (SCAVenger receptor (CD36 family) related)
- scav-5 (SCAVenger receptor (CD36 family) related)
- scav-6 (SCAVenger receptor (CD36 family) related)
- W01C8.5 (DM13 domain-containing protein)
